Organism: Mus musculus
Source: miEAA, miRWalk GO mature

microRNAs (9):
mmu-miR-136-5p, mmu-miR-149-5p, mmu-miR-181a-5p, mmu-miR-223-3p, mmu-miR-26a-5p, mmu-miR-340-5p, mmu-miR-425-5p, mmu-miR-758-3p, mmu-miR-7b-5p

microRNA set: GO0050811 gaba receptor binding
